Organism: Homo sapiens
Source: Harmonizome dataset DrugBank Drug Targets
Set type: drug
Association: protein-drug associations by manual literature curation
Measurement: association by literature curation

Genes (12):
MTHFR, TCN1, TCN2, MMAA, MMAB, MTR, MMACHC, AMN, MTRR, CUBN, CBLIF, MMUT

Gene list: Cyanocobalamin
Link: http://www.drugbank.ca/drugs/DB00115
